GO term: cellular response to estrogen stimulus
Species: Rattus norvegicus
Database: Gene Ontology annotations
Description: Any process that results in a change in state or activity of a cell (in terms of movement, secretion, enzyme production, gene expression, etc.) as a result of stimulus by an estrogen, C18 steroid hormones that can stimulate the development of female sexual characteristics.
Identifier: GO:0071391
Synonyms: cellular response to oestrogen stimulus
Parent terms: is a cellular response to hormone stimulus; is a response to estrogen
Aspect: biological process
Evidence codes: IBA biological aspect of ancestor; IDA direct assay; IEA electronic annotation; IEP expression pattern; ISO sequence orthology; ISS sequence or structural similarity

Genes annotated directly (12):
- Vegfa (vascular endothelial growth factor A): involved in, IEP PMID:17272396
- Esr1 (estrogen receptor 1): acts upstream of or within, ISO | involved in, IEP PMID:17272396; IBA
- Mir493 (microRNA 493): involved in, IEA
- Myc (MYC proto-oncogene, bHLH transcription factor): involved in, IEP PMID:21980073
- Crhbp (corticotropin releasing hormone binding protein): involved in, IDA PMID:15345745; ISO
- Fas (Fas cell surface death receptor): involved in, IEP PMID:15038834
- Ckb (creatine kinase B): involved in, IEP PMID:17272396
- Sp1 (Sp1 transcription factor): involved in, IEP PMID:17272396
- Pelp1 (proline, glutamate and leucine rich protein 1): involved in, ISS; ISO
- Hif1a (hypoxia inducible factor 1 subunit alpha): involved in, IEP PMID:17272396
- Mdm2 (MDM2 proto-oncogene): involved in, IEP PMID:14667141
- Pgr (progesterone receptor): involved in, IEP PMID:17272396

Genes annotated directly: involved in, ISO (8):
- Arid5a (AT-rich interaction domain 5A)
- Sfr1 (SWI5-dependent homologous recombination repair protein 1)
- Sfrp1 (secreted frizzled-related protein 1)
- Bcas3 (BCAS3, microtubule associated cell migration factor)
- Ar (androgen receptor)
- Serpinb9 (serpin family B member 9)
- Wbp2 (WW domain binding protein 2)
- Cdk12 (cyclin-dependent kinase 12)

Genes annotated directly: involved in, IEA; ISO (4):
Ocstamp Cldn18 Rara Trim24

Genes annotated directly: acts upstream of or within, ISO (16):
- Mir451a (microRNA 451a)
- Naip6 (NLR family, apoptosis inhibitory protein 6)
- Mir125b2 (microRNA 125b-2)
- Mir125b1 (microRNA 125b-1)
- Mir126a (microRNA 126a)
- Mir708 (microRNA 708)
- Mir146a (microRNA 146a)
- Mir18a (microRNA 18a)
- Mir125a (microRNA 125a)
- Mir148a (microRNA 148a)
- Mir142 (microRNA 142)
- Mir206 (microRNA 206)
- Mir143 (microRNA 143)
- Mir223 (microRNA 223)
- Mir195 (microRNA 195)
- Mir145 (microRNA 145)
